DG(14:1n5/0:0/18:4n3)
Homo sapiens, Harmonizome dataset HMDB Metabolites of Enzymes

Link: http://www.hmdb.ca/metabolites/HMDB56151
Set type: metabolite
Association: protein-metabolite associations by manual literature curation
Measurement: association by literature curation

Genes (108):
AGK, AKAP13, ARAF, ARHGAP29, ARHGAP45, ARHGEF2, ARHGEF28, AWAT1, AWAT2, BRAF, CDC42BPA, CDC42BPB, CDC42BPG, CDIPT, CDS1, CDS2, CEL, CHPT1, CIT, DAGLA, DAGLB, DEF8, DGAT1, DGAT2, DGAT2L6,
DGKA, DGKB, DGKD, DGKE, DGKG, DGKH, DGKI, DGKK, DGKQ, GAL3ST1, GMIP, KSR1, KSR2, LIPC, LIPE, LIPF, LIPG, LPL, MOGAT1, MOGAT2, MOGAT3, MYO9B, PCYT1A, PGS1, PITPNM1,
PLCB1, PLCB2, PLCB3, PLCB4, PLCD1, PLCD3, PLCD4, PLCE1, PLCG1, PLCG2, PLCH1, PLCH2, PLCZ1, PLEKHM1, PLEKHM3, PLPP1, PLPP2, PLPP3, PNLIP, PNLIPRP1, PNLIPRP2, PNLIPRP3, PNPLA2, PNPLA3, PNPLA4,
PRKCA, PRKCB, PRKCD, PRKCE, PRKCG, PRKCH, PRKCI, PRKCQ, PRKCZ, PRKD1, PRKD2, PRKD3, RAF1, RAPGEF2, RASGRP1, RASGRP2, RASGRP4, RASSF1, ROCK1, ROCK2, SGMS1, SGMS2, SLC27A1, STAC3, TNS2,
TRPC3, TRPC6, TRPC7, UNC13A, UNC13B, UNC13C, VAV2, VAV3
